Disease: Gordon Holmes syndrome
Species: Xenopus tropicalis
Database: Alliance of Genome Resources disease annotations
Description: An inherited metabolic disorder characterized by progressive cognitive decline, dementia, hypogonadotropic hypogonadism, and variable movement disorders resulting from disordered ubiquitination that has material basis in homozygous or compound heterozygous mutation in the RNF216 gene on chromosome 7p22.1.
Identifier: DOID:0111587
Synonyms: CAHH; cerebellar ataxia and hypogonadotropic hypogonadism; cerebellar ataxia-hypogonadism syndrome; deficiency of luteinizing hormone-releasing hormone with ataxia; GDHS; LHRH deficiency and ataxia
Parent terms: is a autosomal recessive disease; is a cerebellar ataxia; is a hypogonadotropic hypogonadism; is a inherited metabolic disorder
Evidence codes: IEA electronic annotation

Associated genes (3):
- pnpla6 (patatin like phospholipase domain containing 6): implicated via orthology, IEA based on PNPLA6 (Hsa), sws (Dme)
- rnf216 (ring finger protein 216): implicated via orthology, IEA based on RNF216 (Hsa)
- pnpla7 (patatin-like phospholipase domain containing 7): implicated via orthology, IEA based on sws (Dme)
